Organism: Homo sapiens
Source: Alliance of Genome Resources disease annotations
Evidence codes: IAGP association of genotype and phenotype; IEP expression pattern

Associated genes (6):
- APOE (apolipoprotein E): implicated, IAGP PMID:18296645
- CCKAR (cholecystokinin A receptor): marker, IEP PMID:15908333
- CFTR (CF transmembrane conductance regulator): marker, IEP PMID:12184527
- CYP17A1 (cytochrome P450 family 17 subfamily A member 1): implicated, IAGP PMID:16381022
- SMAD4 (SMAD family member 4): marker, IEP PMID:16917866
- UGT1A1 (UDP glucuronosyltransferase family 1 member A1): implicated, IAGP PMID:17593033; IAGP PMID:18081723; IAGP PMID:10498597; 2 more

Further genes annotated to more specific terms (3):
ABCB4, PLA2G2A, POT1

Disease: cholelithiasis
Presence or formation of GALLSTONES in the BILIARY TRACT, usually in the gallbladder (CHOLECYSTOLITHIASIS) or the common bile duct (CHOLEDOCHOLITHIASIS).
Identifier: DOID:10211
Synonyms: Cholelithiases
Parent terms: is a gallbladder disease; is a biliary tract disease
Child terms with annotated genes: cholecystolithiasis (4); Gallstones (2)
